# liver cell line

Organism: Homo sapiens
Source: Harmonizome dataset TISSUES Text-mining Tissue Protein Expression Evidence Scores
Set type: tissue
Association: protein-tissue associations from automated text-mining of biomedical literature
Measurement: association by text-mining

Genes (1641):
NBL1, PTPRN2, SLC7A6OS, INSR, INS, TP53, CASP3, ALB, BAX, TFEC, FLNA, TGFB1, CCL13, GJA1, CYP1A1, ARL16, LANCL3, JUN, ANXA5, GSTA1, GSTA3, GSTA4, GSTA2, PPARA, NADK2,
IRS1, ARL15, AKT1, SREBF1, GABRQ, TIMP1, AHR, MMP2, CYP2E1, HNF4A, AFP, KRT222, CAT, GOT2, FGL1, CLVS1, ACOX1, HSPA4, CCND1, TAT, GJB1, IL24, TNF, MIR9-1HG, TM4SF5,
MTTP, KRT18, ARFRP1, MT2A, PPARG, HRAS, GRAMD4, GLUL, GSTP1, CDH1, HMG20B, GLIPR2, PARP1, DNAH1, CYP8B1, HNF1A, ANGPTL3, GPX1, SYT13, PCNA, GOT1, CYP1B1, KMT5A, DBH, STAT5B,
GPX4, CYP1A2, INSIG1, GSS, ALPG, ALPL, ALPP, GPX5, APOB, SKA2, IL6, FOXM1, TF, NOLC1, STAT3, FN1, DNMT1, NFIB, PREX2, NFIA, SRC, SOD2, IGF1, GHR, BCL2L1,
GCK, APOA1, ZBTB7A, GGT1, PLIN5, SLC38A4, RTP2, PPP1R15A, GABPB1, SLCO3A1, ACTR1B, MRC2, PKLR, XPO4, HLA-F, HCG4P11, SKA1, PEG10, NFIC, CCDC112, NFIX, KRT19, MAP3K13, SLC7A4, IRS2,
NFKBIA, CD81, CAVIN3, MET, CDK4, HPRT1, TNFRSF10B, NOX1, E2F7, LDLR, AKAP8L, CCN2, SMC4, MAPK8, TNFSF10, DECR1, NQO1, MT1E, ARMC10, RPTN, USF1, ASPG, MTHFD2, DNMT3B, TMEM53,
LZTS2, ZHX2, TUBB1, CASP8, ABCB4, PTH, CASP9, NR3C1, CAV1, RXRA, FOS, SLC5A4, SMAD2, MCC, GCLC, HBEGF, SRP72, PKM, OXCT1, CDK2, NOX4, PTK2B, GSR, HSBP1, SGK1,
DRG2, CHST8, MED1, GCG, CHST10, USF2, C8B, HMOX1, KIF15, SLC22A13, ESYT1, EIF4A1, FTL, CDK1, CMPK1, DDIT3, FTH1, SQLE, MIR186, MMP9, LAMC2, OIT3, DNAH8, PLAAT3, PTEN,
IL1B, GABPA, USP22, PDIA4, MAP3K9, ARHGEF7, TAOK1, EEA1, NAT8, SEC14L2, SERPINA5, APOF, TNPO1, CETN1, CDKN1A, EIF5A2, VLDLR, IFNA1, NEK1, SMAD3, PTGS2, HSPD1, SLC2A2, AQP9, CIAPIN1,
CYP3A43, TAS1R2, CALM2, CALM3, NKX6-2, EIF2AK3, CALM1, GSTM2, UMOD, NIT1, FETUB, FASLG, TH, SLC22A2, SLC38A2, FASN, HSPA9, GLYATL1, UTS2R, THRA, UGT1A1, TXN, MAPK14, GJB2, UPF2,
MAZ, SLC10A1, SLC27A5, NR1H4, CYP7A1, SLCO4C1, RUVBL1, SMAD7, OCLN, APOE, SCD, KRAS, BSG, BIRC5, LAPTM4B, TERT, FDX1, ACTB, MRPS7, OGDH, IGF2, ELANE, ADH4, EGFR, XIAP,
KIFC1, BAG4, MMP13, SLCO4A1, ACTG1, PSME3, SLC25A16, DNTT, MAP3K10, JUNB, LPO, CLDN1, MT1F, GLB1, CYP3A4, DNASE1, TRPC1, ESR1, TREH, SLC22A7, SLC22A1, ADH1A, TLE3, GABRE, MACC1,
NDUFA9, SEPTIN6, UGT1A7, DNMT3A, SLC15A2, POFUT1, SELENOS, ANKH, CD9, UGT1A10, CYP2B6, UGT1A8, UGT1A5, CPZ, UCP2, IL11RA, PPIG, UGT1A4, AIFM1, IL20RB, NR2F2, GADD45B, SLC39A6, ADH6, ADH1B,
ROCK2, BCL2, EGR1, PAH, UGT1A9, COL1A2, CDC25B, ABCB1, ACO2, MMD, JAK2, STAT1, AKR1B1, PTPN1, NOTCH3, C1GALT1C1, PMAIP1, IGFBP3, SCARB1, NOS2, ENDOG, COL3A1, MTF1, PCBP2, COL5A2,
MRO, NT5E, LGALS4, SCX, ITGA9, PYCR1, CRTC2, HSP90B1, ASGR2, ASGR1, LPA, GPC3, PLG, MTOR, CCNB1, ARNT, HIF1A, APOA2, HMGCR, AKR1A1, HP, HPR, NR0B2, EPO, SREBF2,
HAMP, EHHADH, ATIC, IGFBP1, PROM1, ECHS1, SERPINA1, MGAT3, HSP90AA1, DIABLO, ODC1, ABCA1, DLGAP5, GCLM, PLAU, CRYZ, CRP, PLAT, ALDH3A1, NR1I3, EIF4EBP1, NFE2L2, SEBOX, FDFT1, COMMD7,
HCCAT5, NR1I2, CPT1A, MGAT5, APOC3, SLC35A2, AXL, FZD7, SAA2, MAT2A, TIGAR, PCSK9, MDM2, HTATIP2, KEAP1, IL6R, SAA1, APOA5, ATP7B, CDC25A, UGT1A6, NR1H3, SLC5A5, IL1A, MMP10,
JAK1, OAZ3, ARHGEF39, HK2, CDKN1B, HK1, MAT1A, APOM, BECN1, VEGFA, IGF1R, CDC25C, RPS6, SLC2A1, NDRG2, ECH1, SMAD4, MGAT4A, GAPDH, TTR, AGT, ATG5, PTPA, C3, MIR21,
DGAT1, ENGASE, FOXO1, ABCC2, COASY, SPP1, H3-7, CD44, H3-3B, H3-3A, STAT2, SIRT1, ABCB11, UGT1A3, ENTREP3, RASSF1, MAP2K4, FADD, SERPINA7, FADS1, PFKFB2, TIMP2, SP1, DDR2, C4BPB,
PLPP5, F7, ERN1, APCS, CEBPD, SPINK13, PGK1, RIGI, BIRC3, NCOA6, ATM, SMS, TNFRSF10A, GADD45A, FOXA1, MX1, TFRC, CDH2, PDIA3, IFNAR2, STK11, DIO1, ASS1, CHEK1, CYGB,
MAT2B, HDGF, RPS6KB1, TOP2B, ATP7A, MNT, CDKN2A, SERPINE1, AHSG, RNASEH2A, PCBP1, SCP2, RGN, HIC1, CP, PNPO, CYP4F2, SRM, BCL2L11, CIP2A, IRF9, FGF19, SOCS3, IRS4, G6PC1,
SYK, FADS2, XBP1, TOP1, PLIN2, CYP2C9, CETP, GALT, HDAC9, SDHAF2, GMEB2, LIPC, VWCE, ACO1, APAF1, GSK3B, ATF4, CDH17, ATF3, MTDH, TFDP1, B3GAT2, HSPA5, OAZ2, GFER,
HMBS, PSMD10, FGF2, PTPN11, PEMT, HPGDS, ABCC1, CYP2D6, AMFR, HSD17B11, ANXA7, SAMD9L, SAA4, AKR1C2, BIRC2, SMYD3, ABCD3, CANX, WNT3A, WWOX, CDK5RAP3, ABCC3, FOXP2, RHAG, CYP27A1,
OTC, GSN, NF1, PGD, SULT1A4, CYP2D7, UGT2B7, PLTP, SERPINB1, CEBPB, MVK, HJV, ROBO3, FGF21, HDAC1, SULT1A1, PNPLA3, PTPRD, AK6, H2AX, HGF, PTPN12, ASNS, AGPS, RARB,
HMGA2, OAZ1, MMP1, MAPK3, FOXA2, TYMS, CIDEC, MIR27B, ACADVL, CYP4F11, MGAT4B, C4BPA, ZFTRAF1, TGFBR2, CCL15, ID1, PFKM, SHBG, ENPP3, ACAA1, G6PD, MOGS, SEC23A, URGCP, PFKFB3,
WNT3, ROBO1, PRDX5, ALG1L1P, TMEM82, ATG7, CES1, LCAT, CA9, CKS1B, TFDP2, ACLY, IFIT1, CFAP20, MMP11, CREB3L3, ENTPD2, AKTIP, HMGA1, ABCG2, NMS, NME2, RUVBL2, SOS1, RAC3,
RAC1, WNT8B, MZF1, SDC2, FDPS, MIA2, GMEB1, CPE, LPL, AURKB, PAK1, CDC6, YBX1, SLC35B3, ACACA, CLIC1, ATG12, IFNB1, GATA2, MAP4, CPD, SATB1, PAX8, CDK6, PAIP1,
LIN28B, DBP, TXNRD1, IFNAR1, SLC25A3, MYC, PPARGC1A, OSM, CREB1, MICA, ADK, COL18A1, SLCO1C1, DGAT2, NUDT10, TAF1A, GUSB, CALR, ONECUT1, MIEN1, EIF2S1, IRF3, FTO, ABCG5, IFNA2,
C8A, OSBPL10, CES2, ETS1, KLF6, CASP4, RBM41, CREBBP, AS3MT, NCK1, PRDX1, DR1, VPS4A, ELOVL5, CYP2A6, M6PR, IARS1, SULT1A2, SULT1A3, GDF15, CRYL1, TSPO, HDLBP, MAP1LC3B, NPM1,
STMN1, GLRX, FOXO4, PDGFRB, TPX2, IRF1, SULT2A1, SKP2, FUT2, EXD2, IDE, EIF2AK4, GDF2, STARD7, PON1, KAT2B, NR1D1, PDS5B, STX8, SERPINA11, CYP4F12, GGH, GALK1, LAMTOR5, CFLAR,
POLR2E, ST6GAL1, HSF1, ISG20, IGHV3-30, BOLA2, BOLA2B, F2, STARD13, ABCG1, ADAM9, GTF2B, AKR1C1, GNMT, ZNF410, MT1G, DNAJB1, PIGK, CASP6, ANGPTL4, RBP1, FURIN, TNFRSF1A, HLF, TXNIP,
TOP3A, CYP2C8, API5, PPARD, ENTPD3, PLEKHN1, TAP1, DUSP21, COL8A1, POLR1E, TFR2, SLC1A5, IFNL2, HNF1B, ZNF83, ATF6, NPC1L1, RARA, TTPA, CDC42, LARP1B, P3H1, TOX, RB1, ETV4,
ERBB3, TAGLN2, PKN1, MIR223, PDCD4, RCHY1, B4GALT6, MLXIPL, CYP4A11, LECT2, NR5A2, GPX3, EPHX1, GGCX, EIF4E, SMURF2, BACC1, RBP4, HPX, ARFGEF1, NFYA, TTC34, SCAP, CYP26A1, BNIP3,
CCN1, GLI1, AGO2, MLC1, BMI1, NPY1R, HAVCR1, DBI, ZEB1, PSMA4, BORA, MCRIP2, CTNNB1, ALDH2, RASAL1, CASS4, BHLHE40, CFI, ITGA5, F9, TSHR, HNRNPAB, CYP20A1, HAAO, FMO3,
UBA1, ABL2, COL1A1, CTF1, NDC1, MAD2L2, VDR, CISH, MST1, ANXA9, LSR, SGPL1, OPN5, SEPTIN7, TLR4, AKR1C4, UGDH, THAP11, RACK1, RAB5A, CDSN, POLDIP3, HLCS, TIMP3, HEPN1,
PRKDC, NME1-NME2, CBS, OAS1, THRSP, ERVW-1, COX5A, SLC39A8, AMBP, JUND, TFAP2A, KRT4, RAF1, GADD45G, DKK4, SERPINC1, CABP2, TFPI, ADAM10, CHD3, REL, PROS1, MAOA, APOBEC3G, ABT1,
IGKV3-20, BIRC7, LTF, YY1, DNAJC1, DDB1, SOD3, PFKFB1, MAF, GSK3A, PCK2, FKBP8, MAP3K5, CYP51A1, PHB1, KLF9, PCSK7, VHL, PIP4P1, ADH7, PCCA, NR2F1, SOAT2, ENO1, CCNI,
TTLL5, CYB5A, ICAM3, ILF3, PEBP1, HLA-A, UBD, PANK3, C1S, GATA4, ARHGAP18, SIRT3, GCSH, MIR191, POLE2, TRIM71, NCOA1, SLC5A6, SULF2, ATP8B1, IFNA5, HINT2, CASP7, KRT9, HPSE,
HFE, SLCO1B3, SEPTIN4, ROCK1P1, ACTN1, ELOVL6, CD80, NFE2, ACSL3, CITED2, MBTPS1, BNIPL, CARD17P, PGAM1, ETS2, RETN, RNASEL, ESRRG, MVP, OPRM1, ACTN2, QSOX1, SOAT1, MT1X, CPA6,
CD36, COLGALT1, HMGCS2, PNPLA2, KDR, AADACL3, LGALS1, ZSCAN1, CMTM5, AR, FOXA3, CXADR, HDAC3, TUFM, GLT8D2, TYK2, AREG, GOLPH3, TRIB3, TYRO3, TMUB1, EZR, RBMS1, ERP29, TNFSF9,
PIAS1, CDC42EP5, ALDH3A2, CDIPT, ANXA2, CPB2, DHRS2, TXNRD2, CNTF, TALDO1, SDC1, RUNX3, P4HB, F12, SLC49A4, ATR, CTSD, CST6, TCF7L2, EPAS1, ABCG8, PLA2G1B, EDEM1, PPP1R13L, LPIN1,
NOTCH1, MIR221, HDDC2, TMEM203, SETD4, PPOX, ABCC4, FUT7, SULT1E1, PDGFB, VSIR, POR, MGST1, IGFBP4, SELENOK, HBA1, TMPRSS4, CAMKK2, CIAO3, CYP2C19, OXSM, DRAM1, TERF1, SERPINF2, ADRM1,
BCKDHB, SLC23A1, ISG15, HMGB1, HIF1AN, ESR2, APOC4, FGFR4, DCD, WNT5B, DEAF1, DACH1, IFI27, CHMP2A, ILK, ADIPOR1, HBA2, CCR1, ARHGDIA, H2AC20, TGFBR1, H2AC18, H2AC19, ERGIC2, ICAM1,
RFX1, TLR3, ADIPOR2, LCN8, SCARB2, ARF1, CDK14, EPHA6, LRP5, DEPP1, SLCO1B1, PRDX3, ASB4, PTPRK, IGFBP2, RPS13, ASL, SPINK1, TRIM47, CDON, CEP104, OR2AG1, GPAM, CDO1, FCGR3A,
DHDH, EBPL, BHMT, MAL2, RELA, MAVS, ACVRL1, RAC2, RAB37, PFKFB4, DPYD, HSD17B6, FGG, CTSB, CCNE2, BACH1, DHFR2, C1QBP, MT1A, GGT2P, ALOX5, SGK2, SPHK1, APOH, MT1M,
SLC13A5, COG2, CD4, ORM2, NR2F6, FLNB, LEP, PCK1, RNGTT, LASP1, ZEB2, CCND3, ENPP2, LGALS8, TFAM, OSBPL2, CGGBP1, CALCOCO2, CBR3, E2F1, OGN, PAQR3, MXRA7, SLC51A, APOA4,
MAP2, CENPA, C1R, SLC30A1, MBD2, TWIST1, ALDH1A3, MIR146A, KY, PLGLB1, PNMT, SLC27A3, ATF5, SP3, AXIN1, SLC25A5, TRPM7, PTER, HSPH1, WNT7B, FITM2, CABLES2, CDK7, BMP6, MYB,
CAD, SCN2A, CDCA3, DIRAS3, ZNF276, GYG2, IGDCC4, ASPH, MAOB, ARL6IP5, NUCLEOLIN, SULT1C4, ZNF136, CRIPTO, SERPINB3, CYP4B1, SIN3B, PTCH1, EIF4G3, RIN3, IFITM3, AKR1C3, CCR2, P2RY2, ITIH3,
HDAC2, MDK, KLRK1, OGT, AXIN2, BDP1, ARNT2, TRIM22, TG, C1RL, TPO, ALDH18A1, C1QTNF6, PTPN3, PTPRR, FUT8, GPX2, PTCD1, LDHA, IGF2R, HMGCS1, APOC2, CXCL8, DUSP6, GOLM1,
LRP6, SLC16A1, PDHB, PLP2, CASP2, LATS2, SYNM, MAFG, CHP2, ST6GAL2, SLC25A47, ALAD, MAGEA1, HPN, CCNC, S100A6, ACOT8, CIDEB, DLEC1, MPG, MIR96, CPB1, SLC9A1, APOBEC3C, FUOM,
MED9, HNRNPA1, SFMBT1, DDX21, HSPA1B, SPG21, CXCR4, FGR, NCOR1, ISOC2, SLC39A14, SRCAP, GPLD1, THPO, PDZD4, CDC37, GTF2H1, FADS3, ASAH1, NR1D2, SSH1, CLDN7, NAIP, CTRL, FRK,
USP18, VASH2, CCNE1, RPS12, ALDH1A1, PKD2, HINT3, CBX4, ITGA6, OR10A4, F3, SARS1, CTCF, ADAM17, BAK1, HTR2A, KRT8, CNN1, ACSL5, MAPT, ABCB6, EZH2, ALAS1, BTC, EDEM3,
FBXO17, RORA, ALDH16A1, F13B, SULF1, MAGED1, MIR130B, ROCK1, MAN1B1, GATA1, KIR2DL4, TAC1, IRF7, ZC3H13, MTR, STK24, AKT2, SMPD1, ACTN4, ACSS1, MCAM, FCHO1, TM7SF2, SQSTM1, PIN1,
CLDN10, ALDH1B1, HSD11B1, EIF3A, KIFBP, MUC15, FLNC, TSN, CYP2J2, SELENOF, ATP2C1, PRKN, HNRNPK, TPGS2, CSN1S1, MICB, SERPINA6, DHFR, E2F8, S100A4, UHRF2, ZNF689, H4C13, H4C16, CREM,
HSD17B8, DHCR24, ARAF, NRIP1, NAT10, CMPK2, NDUFV1-DT, RSU1, SERPINB9, NOX3, PSMC6, CROT, SIL1, LMAN1, PALM2AKAP2, MADD, CAMK1D, LIFR, IL20RA, PKN2, PLCG1, IL22, NEK6, CXCL3, TCP10L,
CSF2, PDCL2, HLA-B, H4C3, H4C2, H4C1, H4C6, H4C5, H4C4, H4C12, H4C11, H4C9, H4C8, H4C15, H4C14, MAP2K3, TSPO2, ORM1, CTNNBIP1, RERG, ALDOA, CRH, PRMT1, WNT5A, LRRC24,
PDLIM5, FOXH1, ADPRH, ACTA1, APOBEC3B, ABHD5, HSPA1A, BCAT2, MOGAT1, TFB1M, FZD10, PAK4, MAP3K11, FAM110C, KCNK2, DCXR, ANK1, NAT1, SOX4, TRIM6, CAMLG, F8, ABHD2, TLR2, CFTR,
WIPF2, LOC102724852, DTX1, TICAM2, LIG4, GMDS, TLE5, SLC33A1, THRB, LRPPRC, ITIH4, IFNL3, MYBL2, DSC3, SLC7A5, DYRK2, BID, GALE, SUCLG1, KLF10, PPIA, RRM2, IDH3B, INHBB, NR2C2,
AEBP1, PROC, NBPF1, ZCRB1, SLC51B, GC, RO60, MAN2A1, DKK1, UCK1, CTTN, ACSL4, CCL2, LRBA, UCKL1, GALNT2, E2F4, ATG4D, TFB2M, CYP2W1, CD83, TM6SF2, NOVA2, TRIM41, BBC3,
GRB2, LRATD1, PCYT2, PLA2G2A, EPHX2, ACSL1, ZNF674, ENTR1, TMEM192, SPTLC3, LZTS1, LIPE, PF4V1, CYP2F1, RAB40C, LARS2, IL22RA1, DLK1, CDH13, UGCG, APOC1, AOX1, ITIH2, DLD, KRT15,
HNMT, COX4I1, GNAI1, BMP2K, UCK2, C4A, PAICS, STIP1, HSPA8, TAGLN, PAX5, ATP1A1, IGHG2, HBE1, CYP4A22, GJA5, NRAS, SERPINA9, MIR192, IL2, IFT88, PDCL, AMD1, FXYD5, E2F3,
SPINT2, EIF6, LCN2, BCAP31, ABCD2, CSK, CNNM3, B4GALT1, PRIM1, IL4, ASCC3, NNMT, GUK1, GNGT1, SERPINA3, NKD1, ACOX3, LMCD1, PLAC8, TBX5, UGT2B17, GPD2, PSCA, TGOLN2, BLVRB,
IMP3, AMER1, GSTA5, LPIN2, RAP2B, RAB1B, SAR1A, PSME2, FGFR1, NDUFA13, ARF3, ANXA1, CTSS, ARG2, CSPG5, PAOX, SMARCA2, TOB1, NDUFA6, RPS15A, ADRA1B, PITPNC1, OPN3, CCNA2, ITGB8,
RAB23, HADHA, RAB6B, RREB1, DCK, RASA1, ADAMDEC1, CCNF, PGRMC1, ELAVL1, IFI6, GJC1, MCF2, ADAM15, CTH, BTG3, SHOX2, EIF5A, PANX3, LOX, RDX, INTS3, AP2M1, ATP6V0A1, IDO1,
CDKN2D, DICER1, ICMT, DEXI, FGF4, PPWD1, CCNG1, FGFR2, UBE2G1, USH2A, MIR185, PDGFA, GSTK1, GPR176, NKRF, ACKR5, SNX16, FUT6, SLCO2B1, TUBA1A, ARB2A, MED25, CDKN3, GZMB, FHIT,
MAST4, FABP1, SOX17, NUAK1, LGALS7, ERLIN2, TRIM21, SULT1B1, ZNF224, ANXA3, MAP4K4, BMP4, MYOCD, BAD, XRN2, MECOM
